Disease: multiple cutaneous and mucosal venous malformations
Species: Homo sapiens
Database: GenCC gene-disease validity submissions
Identifier: MONDO:0010842

Genes (1):
- TEK (TEK receptor tyrosine kinase): strong (autosomal dominant, Genomics England PanelApp); strong (autosomal dominant, Labcorp Genetics (formerly Invitae)) PMID:15526080 PMID:19888299; supportive (autosomal dominant, Orphanet) PMID:20301733; strong (autosomal dominant, PanelApp Australia) PMID:19888299 PMID:27270174; 1 more
